lysosome (GO:0005764)
Caenorhabditis elegans, WormEnrichr library GO Cellular Component AutoRIF Predicted zscore

Set type: genes predicted for the term from their co-expression with genes already linked to it

Genes (200):
vhp-1, egl-2, scrm-1, aakg-1, fbxa-24, Y71G10AR.4, jac-1, ncr-1, M01H9.3, xbx-5, mig-39, jnk-1, rrf-2, ist-1, C44H9.5, plx-2, camt-1, adm-2, dgk-1, nxf-1, snx-27, R04E5.8, trk-1, daf-2, vab-1,
K05F1.6, unc-18, rbc-1, nhr-126, rbf-1, egl-27, mdt-15, tax-6, dkf-2, let-526, mgl-2, T01E8.1, ogt-1, nlr-1, C34F6.10, M02E1.1, dyn-1, F21D12.3, aex-3, cpna-5, T04C9.1, sek-1, fmil-1, dmsr-8, aakg-4,
syx-2, ztf-17, T28B11.1, unc-16, Y71H2B.8, ipla-2, grk-2, pac-1, frm-10, K02A6.3, frm-7, gbb-1, hecd-1, F26F12.3, hgap-2, nhl-3, mig-38, nrx-1, R05G6.10, ten-1, tps-1, abts-3, F53C3.5, unc-79, daf-3,
kpc-1, B0546.3, sipa-1, let-765, par-1, K10C3.4, gid-2, ilcr-1, rpi-2, toe-4, nhx-4, lfi-1, tbc-8, K09F6.10, C24A8.6, mpz-1, nhr-6, rgs-6, klp-4, lin-59, rpm-1, unc-53, unk-1, fbxl-1, lin-14,
lrp-2, lst-6, unc-103, tub-2, hum-1, plx-1, miz-1, unc-108, gpa-7, ubc-8, Y50D7A.8, unc-70, F28C1.3, tpa-1, syd-1, pkc-1, T12A7.2, magi-1, egl-8, unc-73, wdfy-3, unc-51, clp-4, Y43F8C.3, rbc-2,
ckr-2, sax-7, lrk-1, dip-2, akap-1, trpp-9, F54C8.6, sma-9, gpcp-1, max-1, zoo-1, spc-1, ser-3, pdfr-1, tbc-14, plc-1, hda-4, pezo-1, daf-8, unc-13, M03C11.1, fnip-2, egl-4, pde-2, vps-50,
klc-2, nhl-2, nhr-4, nca-2, hpo-11, mnk-1, rabx-5, pld-1, hif-1, unc-2, pde-3, bam-2, olrn-1, ced-1, unc-10, tol-1, unc-44, Y39G10AR.11, cest-26, K09F5.6, jip-1, zfh-2, pef-1, nep-11, unc-33,
Y57G11C.18, nhr-88, F10E7.9, ZC443.3, qui-1, gei-8, zfp-1, ptp-3, egl-10, F32B5.7, dgk-5, daf-5, unc-32, unc-26, cebp-1, bug-1, marc-5, tom-1, twk-2, F25F8.1, Y54G2A.26, unc-14, F46G10.2, gem-1, ida-1
